# Nemaline myopathy 2

Organism: Homo sapiens
Source: Enrichr library Rare Diseases AutoRIF ARCHS4 Predictions
Set type: genes associated with a disease
Resource: https://amp.pharm.mssm.edu/geneshot/

Genes (200):
ABHD12B, ABLIM2, ABRA, AC096949.1, ACTA1, ACTN2, ACTN3, ADCY2, ADSS1, AGBL1, AGL, AK4, AKAP6, ALPK3, AMPD1, ANKRD2, ANKRD23, APOBEC2, ART1, ART3, ASB10, ASB11, ASB14, ASB2, ASB5,
ATP1A2, ATP1B4, ATP2A1, BIN1, C10orf71, C13orf42, CA3, CACNA1S, CACNA2D1, CACNG1, CALML6, CAND2, CAP2, CASQ1, CAVIN4, CH17-472G23.4, CKM, CKMT2, CLCN1, CLIC5, CMYA5, COQ8A, CORO6, COX6A2, CRIPTO,
CRIPTO3, CSRP3, DCLK1, DDIT4L, DHRS7C, DNAJB5, DUSP13B, DUSP26, DUSP29, ENO3, FBP2, FBXO40, FHIP1A, FHL1, FHL3, FITM1, GRIA1, HJV, HOMER1, IL17RD, ITSN1, JPH1, JPH2, KBTBD12, KCNJ11,
KCNJ12, KIF1B, KLHL31, KLHL33, KLHL34, KLHL38, KLHL40, KLHL41, L1TD1, LDB3, LMOD2, LMOD3, LRRC14B, LRRC2, LRRC20, LRRC39, LRRN1, MB, MSS51, MYADML2, MYBPC1, MYBPC2, MYF6, MYH1, MYH2,
MYL1, MYL11, MYLK2, MYLK4, MYO18B, MYOM1, MYOM2, MYOM3, MYOT, MYOZ1, MYOZ3, MYPN, NANOGP8, NRAP, NT5C1A, OBSCN, PDE4DIP, PDLIM3, PEBP4, PERM1, PFKFB1, PFKM, PGAM2, PGM1, PHC1,
PKIA, PLPP7, PPDPFL, PPP1R3A, PPP1R3B, PPP1R3C, PPP2R3A, PRKAA2, PRKAG3, PTN, PYGM, QKI, RBM24, RP11-240B13.2, RP11-277E18.2, RP11-451G4.2, RP11-766F14.2, RPL3L, RPL7P3, RYR1, SCN4A, SEMA6A, SEMA6C, SGCA, SGCG,
SH3BGR, SHISA4, SLC25A12, SLC25A4, SLC36A2, SLN, SMCO1, SMPX, SMTNL1, SMTNL2, SMYD1, SNRPGP4, SNRPN, SPEG, SPTB, SRL, SRPK3, STAC3, STYXL2, SVIL, SYPL2, TACC2, TCAP, TERF1, TMEFF1,
TMEM38A, TMEM52, TMOD4, TNNC1, TNNC2, TNNI1, TNNI2, TNNT1, TNNT3, TRDN, TRIM54, TTN, TXLNB, UCP3, UGP2, UNC45B, USP13, USP28, USP44, VGLL2, XIRP2, YIPF7, ZFP42, ZNF423, ZYG11B
